Organism: Mus musculus
Source: Gene Ontology annotations
Aspect: biological process
Evidence codes: ISO sequence orthology

Genes annotated directly (1):
- Park7 (Parkinson disease (autosomal recessive, early onset) 7): involved in, ISO

GO term: guanine deglycation
The removal of a sugar or dicarbonyl from a glycated guanine.
Identifier: GO:0106044
Parent terms: is a DNA repair
Child terms with annotated genes: guanine deglycation, glyoxal removal (1)
